# GDF15-GFRAL signaling pathway

Organism: Rattus norvegicus
Source: Gene Ontology annotations
Aspect: biological process
Evidence codes: IBA biological aspect of ancestor; ISO sequence orthology; ISS sequence or structural similarity

The series of molecular signals initiated by GDF15 binding to GFRAL coreceptor, triggering RET autophosphorylation and activation, in response to stress.

Genes annotated directly (3):
- Gdf15 (growth differentiation factor 15): involved in, ISS; IBA; ISO
- Gfral (GDNF family receptor alpha like): involved in, ISS; ISO
- Ret (ret proto-oncogene): involved in, ISO

Identifier: GO:0160144
Parent terms: is a cellular response to stress; is a glial cell-derived neurotrophic factor receptor signaling pathway
